positive regulation of growth rate
Candida tropicalis MYA-3404, Gene Ontology annotations

Any process that increases the rate of growth of all or part of an organism.

Identifier: GO:0040010
Synonyms: up regulation of growth rate; up-regulation of growth rate; upregulation of growth rate
Parent terms: is a regulation of growth rate; is a positive regulation of growth
Aspect: biological process
Evidence codes: IEA electronic annotation

Genes annotated directly (1):
- YVH1 (tyrosine protein phosphatase): acts upstream of or within, IEA
